p53 signaling pathway
Mus musculus, miEAA, KEGG mature

microRNAs (220):
mmu-let-7b-5p, mmu-let-7e-5p, mmu-miR-105, mmu-miR-107-3p, mmu-miR-10a-5p, mmu-miR-10b-5p, mmu-miR-1187, mmu-miR-1195, mmu-miR-1198-5p, mmu-miR-1199-5p, mmu-miR-122-5p, mmu-miR-124-3p, mmu-miR-1251-5p, mmu-miR-125a-3p, mmu-miR-125b-2-3p, mmu-miR-1264-3p, mmu-miR-129-1-3p, mmu-miR-129-2-3p, mmu-miR-129-5p, mmu-miR-133a-3p, mmu-miR-138-5p, mmu-miR-139-5p, mmu-miR-144-3p, mmu-miR-145a-5p, mmu-miR-148a-3p,
mmu-miR-149-5p, mmu-miR-150-5p, mmu-miR-152-3p, mmu-miR-155-5p, mmu-miR-15a-5p, mmu-miR-16-5p, mmu-miR-17-5p, mmu-miR-181a-5p, mmu-miR-181b-5p, mmu-miR-1843a-5p, mmu-miR-1843b-5p, mmu-miR-187-3p, mmu-miR-1894-3p, mmu-miR-1896, mmu-miR-1897-5p, mmu-miR-18a-5p, mmu-miR-1904, mmu-miR-1943-5p, mmu-miR-1946a, mmu-miR-1946b, mmu-miR-195a-5p, mmu-miR-1970, mmu-miR-1971, mmu-miR-1981-5p, mmu-miR-199a-5p,
mmu-miR-19a-3p, mmu-miR-19b-3p, mmu-miR-1a-3p, mmu-miR-1b-5p, mmu-miR-204-5p, mmu-miR-205-5p, mmu-miR-208a-3p, mmu-miR-208b-3p, mmu-miR-20a-5p, mmu-miR-210-3p, mmu-miR-214-3p, mmu-miR-216a-5p, mmu-miR-217-5p, mmu-miR-21a-5p, mmu-miR-22-3p, mmu-miR-223-3p, mmu-miR-224-5p, mmu-miR-23a-3p, mmu-miR-23a-5p, mmu-miR-23b-3p, mmu-miR-24-3p, mmu-miR-26a-5p, mmu-miR-26b-5p, mmu-miR-27a-3p, mmu-miR-290a-5p,
mmu-miR-291a-3p, mmu-miR-291b-3p, mmu-miR-292a-5p, mmu-miR-294-3p, mmu-miR-295-3p, mmu-miR-297a-5p, mmu-miR-297b-3p, mmu-miR-297b-5p, mmu-miR-297c-5p, mmu-miR-298-5p, mmu-miR-29a-3p, mmu-miR-29b-3p, mmu-miR-301a-3p, mmu-miR-301b-3p, mmu-miR-302a-3p, mmu-miR-302b-3p, mmu-miR-302d-3p, mmu-miR-3057-5p, mmu-miR-3064-3p, mmu-miR-3065-5p, mmu-miR-3071-5p, mmu-miR-3076-5p, mmu-miR-3082-5p, mmu-miR-3087-3p, mmu-miR-3089-5p,
mmu-miR-3090-5p, mmu-miR-3095-5p, mmu-miR-3098-3p, mmu-miR-30a-5p, mmu-miR-30b-5p, mmu-miR-30c-5p, mmu-miR-30d-5p, mmu-miR-30e-5p, mmu-miR-3100-3p, mmu-miR-3100-5p, mmu-miR-3105-3p, mmu-miR-3109-3p, mmu-miR-3110-5p, mmu-miR-3113-5p, mmu-miR-320-3p, mmu-miR-329-3p, mmu-miR-335-3p, mmu-miR-338-5p, mmu-miR-339-5p, mmu-miR-340-5p, mmu-miR-342-3p, mmu-miR-344d-3p, mmu-miR-344e-3p, mmu-miR-346-3p, mmu-miR-3470b,
mmu-miR-3471, mmu-miR-3472, mmu-miR-3473a, mmu-miR-34a-5p, mmu-miR-34b-5p, mmu-miR-362-3p, mmu-miR-362-5p, mmu-miR-363-5p, mmu-miR-365-3p, mmu-miR-369-3p, mmu-miR-374b-5p, mmu-miR-377-3p, mmu-miR-381-3p, mmu-miR-384-5p, mmu-miR-410-3p, mmu-miR-423-5p, mmu-miR-425-5p, mmu-miR-429-3p, mmu-miR-434-3p, mmu-miR-448-3p, mmu-miR-449a-5p, mmu-miR-450b-3p, mmu-miR-466a-3p, mmu-miR-466a-5p, mmu-miR-466b-3p,
mmu-miR-466c-3p, mmu-miR-466d-3p, mmu-miR-466d-5p, mmu-miR-466e-3p, mmu-miR-466e-5p, mmu-miR-466f-3p, mmu-miR-466f-5p, mmu-miR-466h-5p, mmu-miR-466i-3p, mmu-miR-466i-5p, mmu-miR-466j, mmu-miR-466k, mmu-miR-466l-3p, mmu-miR-466l-5p, mmu-miR-466m-3p, mmu-miR-466m-5p, mmu-miR-466n-3p, mmu-miR-466n-5p, mmu-miR-466o-3p, mmu-miR-466p-3p, mmu-miR-466p-5p, mmu-miR-466q, mmu-miR-467a-5p, mmu-miR-467f, mmu-miR-467g,
mmu-miR-486a-5p, mmu-miR-491-5p, mmu-miR-494-3p, mmu-miR-497a-5p, mmu-miR-499-5p, mmu-miR-503-5p, mmu-miR-5107-5p, mmu-miR-511-3p, mmu-miR-5110, mmu-miR-5113, mmu-miR-5119, mmu-miR-5125, mmu-miR-5126, mmu-miR-5127, mmu-miR-5135, mmu-miR-539-3p, mmu-miR-540-3p, mmu-miR-542-3p, mmu-miR-546, mmu-miR-547-3p, mmu-miR-568, mmu-miR-599, mmu-miR-615-5p, mmu-miR-665-3p, mmu-miR-669c-3p,
mmu-miR-669i, mmu-miR-669j, mmu-miR-669m-3p, mmu-miR-669m-5p, mmu-miR-672-3p, mmu-miR-687, mmu-miR-692, mmu-miR-696, mmu-miR-704, mmu-miR-706, mmu-miR-709, mmu-miR-741-3p, mmu-miR-758-3p, mmu-miR-759, mmu-miR-764-3p, mmu-miR-7b-5p, mmu-miR-804, mmu-miR-875-3p, mmu-miR-876-5p, mmu-miR-9-5p
